# intrahepatic cholestasis of pregnancy

Organism: Caenorhabditis elegans
Source: Alliance of Genome Resources disease annotations
Evidence codes: IEA electronic annotation

An intrahepatic cholestasis characterized by reversible cholestasis typically occurring in the second or third trimester of pregnancy, elevated serum aminotransferases and bile acid level and resolution of symptoms by 2 to 3 weeks after delivery.

Associated genes (1):
- hda-2 (Putative histone deacetylase 2): marker via orthology, IEA based on HDAC3 (Hsa)

Further genes annotated to more specific terms (12):
pgp-14, tat-2, pgp-8, pgp-2, pgp-4, pgp-12, pgp-7, pgp-5, pgp-6, pgp-3, pgp-9, pgp-1

Identifier: DOID:0070227
Synonyms: cholestasis of pregnancy; familial intrahepatic cholestasis of pregnancy; familial recurrent intrahepatic cholestasis of pregnancy; gravidic intrahepatic cholestasis; ICP; obstetric cholestasis
Parent terms: is a intrahepatic cholestasis; is a Pregnancy Complications
Child terms with annotated genes: intrahepatic cholestasis of pregnancy 1 (1); intrahepatic cholestasis of pregnancy 3 (11)
